CPEB1 (cytoplasmic polyadenylation element binding protein 1)
Homo sapiens, ChEA3 tissue library, hematopoietic

Content: genes co-expressed with the factor in samples of this tissue

Co-expressed genes (300):
PRRT2 TDRD12 TRAV8-7 AC011233.2 RP4-620E11.5 AP000654.5 ATRNL1 AC023347.2 RP11-757H14.2 RP1-81D8.6 PPIAL4G NXT1P1 LLNLR-271C9.1 HTR3C RBM22P5 ZDHHC20P2 RP11-535E8.2 CTC-360J11.7 TLR3 RP11-241F15.3 RP11-447H19.4 CICP5 TNN RIPPLY2 CICP24
KRT8P17 RP11-56H7.2 FAM90A14 OR5AR1 DNAH12 RP1-152L7.5 RP11-64K10.1 RP11-90P5.1 AGXT2 FAM217A SLC4A10 FGF8 MRGPRX3 AC113404.1 RP11-93O17.2 RP11-748H22.2 MTHFD2P1 GABBR2 CELF4 PPIP5K1 ALG14 TEX44 CTD-2062F14.2 HLA-S CHST5
RP11-349A22.3 PPM1N SDC3 ZNF688 HMGN1P14 KRT87P GCM1 SATL1 RP11-1006G14.5 RP11-628J14.1 LMO3 EMP2 SIX3 BCDIN3D NOVA1 TGFBR3 EMX2 DPP6 CACNA1A LRRTM4 RP11-354K4.1 GTF3C3 CELF5 SLC25A48 MARVELD3
BPY2 BPY2B BPY2C GBP1P1 GDAP1L1 RPS3AP46 CAMK2B PCNX2 GPR85 TRIM72 RP11-113I24.1 ZNF66 KLLN CTF1 SPDYE21 RP11-154D6.2 ELAPOR1 PDGFA SFI1 RP11-153F5.2 CTB-147N14.7 AC010154.2 AC006335.10 AC063956.1 AC063956.2
AC137527.2 CH17-184J24.5 RP11-529J17.5 FXYD6P3 RP11-483E23.12 RP11-536P16.11 RP11-627K11.5 RP11-17E15.1 IGHVII-62-1 AC005042.1 AC006499.9 AC007322.5 AC008622.1 AC008641.1 AC011380.1 AC012363.1 AC016734.1 AC018902.1 AC022210.1 AC026449.1 AC055866.1 AC069499.1 AC073130.2 AC091304.1 AC098784.1
AC104581.1 AC105009.1 AC126407.1 AL049872.1 AL138751.1 AL158839.1 AL356135.1 AP001888.1 CR759815.1 CR847794.1 CT476828.15 CT476828.7 CT476828.8 CTD-2031P19.4 GU182354.5 GU182358.3 HCG19P IGHD1-1 IGHD1-14 IGHD1-20 IGHD1-26 IGHD1-7 IGHD1OR15-1A IGHD1OR15-1B IGHD2-21
IGHD4-11 IGHD4-17 IGHD4-23 IGHD4-4 IGHD4OR15-4A IGHD4OR15-4B IGHD5-12 IGHD5-18 IGHD5-24 IGHD5-5 IGHD5OR15-5A IGHD5OR15-5B IGHD6-13 IGHD6-19 IGHD6-25 IGHD6-6 IGHD7-27 IGHV1OR16-2 IGHVIII-22-2 KRT18P53 NMTRS-TGA3-1 RP1-66C13.2 RP11-145M9.2 RP11-157B13.10 RP11-23E10.5
RP11-324E6.8 RP11-395E19.5 RP11-432M8.4 RP11-435I10.6 RP11-467N20.8 RP11-552E4.4 RP6-166C19.17 RP6-166C19.18 RP6-166C19.20 RP6-166C19.23 RPL41P5 TRBD1 TRDD1 TRDD2 TRDD3 TSPY16P USP9YP22 USP9YP24 WI2-1043J20.1 AC087651.1 GS1-388B5.8 SLC25A1P2 TSPY21P AC087499.8 CTD-2057D4.2
RP11-507A3.1 CT47A6 RP13-177J6.1 RP13-177J6.2 TRAPPC2P9 RP11-105L10.1 CTD-2579N5.4 RP1-37N7.7 ELOCP13 RP11-42I10.3 CYP3A137P TSPY18P TSPY19P RP11-485B17.12 DUX4L12 KRTAP9-11P RP5-1193P9.2 CH17-223I5.7 AP000351.4 GU182354.3 ELOCP4 KSR1P1 RP11-1236K1.11 RP4-608O15.3 RP11-790L1.3
KRTAP5-14P RP11-492L8.1 AL135842.1 RP11-932O9.3 AC009947.2 RP5-1014O16.9 AGPAT5P1 RP11-564H18.1 RP1-202I21.3 RPS27AP14 AC007557.5 PPIL6 PRAMEF28P RP6-166C19.12 RP6-166C19.13 RP6-166C19.15 RP6-166C19.16 RP6-166C19.19 RP6-166C19.21 REXO1L4P RP11-657G5.2 RP11-568A7.1 RAB12 RP1-232L24.5 RP11-167H9.1
RP11-160K17.1 RP11-373F14.2 USP9YP8 GU182353.5 RP11-521D12.4 PLA2G12AP2 ELOCP5 RP11-726G23.8 GU182355.5 RP11-75A5.1 RP1-138A5.2 RP11-1437A8.7 RP11-23E10.7 RP5-901A4.5 RP11-700E23.3 CTD-2194M22.1 RP13-359K18.1 RP1-107N3.2 RP1-209B9.2 RP11-144A16.4 IKBIP POU2F3 GU182352.6 AC004386.3 RP11-450H5.4
RP11-475F14.1 ELOCP10 ELOCP34 ELOCP17 PKD1L2 OR9G2P MTND5P22 RP13-34L8.8 RP11-468N14.8 RP11-121C1.1 AC009518.3 CTC-457E21.7 RP11-14J16.1 RP3-393B19.1 PCDHB1 AC007274.5 MTCO3P46 RP11-148O7.2 TRIM60P10Y RBM22P7 AL133475.1 EYA1 AC006445.1 WBP1LP5 RP11-37O16.8
